chondrocyte proliferation
Homo sapiens, Harmonizome dataset GO Biological Process Annotations 2015

The multiplication or reproduction of chondrocytes by cell division, resulting in the expansion of their population. A chondrocyte is a polymorphic cell that forms cartilage. (Gene Ontology, GO_0035988)

Link: http://amigo.geneontology.org/amigo/term/GO:0035988
Set type: biological process

Genes (8):
- CCN2 (cellular communication network factor 2)
- DDR2 (discoidin domain receptor tyrosine kinase 2)
- FGFR3 (fibroblast growth factor receptor 3)
- HMGA2 (high mobility group AT-hook 2)
- IHH (Indian hedgehog signaling molecule)
- MMP14 (matrix metallopeptidase 14)
- MMP16 (matrix metallopeptidase 16)
- STC1 (stanniocalcin 1)
